GO term: sarcosine oxidase activity
Species: Arabidopsis thaliana
Database: Gene Ontology annotations
Description: Catalysis of the reaction: H2O + O2 + sarcosine = formaldehyde + glycine + H2O2.
Identifier: GO:0008115
Parent terms: is a oxidoreductase activity, acting on the CH-NH group of donors, oxygen as acceptor
Aspect: molecular function
Evidence codes: IBA biological aspect of ancestor; IDA direct assay; IEA electronic annotation

Genes annotated directly (1):
- AT2G24580 (FAD-dependent oxidoreductase family protein): enables, IDA PMID:14766747; IEA; IBA
